Organism: Danio rerio
Source: Alliance of Genome Resources disease annotations
Evidence codes: IEA electronic annotation

Associated genes (1):
- spast (spastin): implicated via orthology, IEA based on SPAST (Hsa), Spast (Mmu), spas (Dme)

Disease: hereditary spastic paraplegia 4
A hereditary spastic paraplegia that is characterized by slowly progressive muscle weakness and spasticity and has material basis in mutation in the SPAST gene on chromosome 2p22.
Identifier: DOID:0110792
Synonyms: autosomal dominant spastic paraplegia 4; autosomal dominant spastic paraplegia type 4; familial spastic paraplegia autosomal dominant 2; FSP2; spastic paraplegia 4; spastic paraplegia type 4
Parent terms: is a autosomal dominant disease; is a hereditary spastic paraplegia
